Phenotype: Cleft helix
Species: Homo sapiens
Database: Human Phenotype Ontology gene annotations
Description: A notched form of the helix of the ear. That is, a defect in the continuity of the helix, which may occur at any point along its length.
Identifier: HP:0009902
Synonyms: Notched helix; Notching of the ear helix
Parent terms: is a Abnormal helix morphology
Child terms with annotated genes: Cleft at the superior portion of the pinna (2)

Genes with this phenotype in their diseases (3):
- PLCB4 (phospholipase C beta 4): Auriculocondylar syndrome (ORPHA:137888, very frequent)
- EDN1 (endothelin 1): Auriculocondylar syndrome (ORPHA:137888, very frequent)
- GNAI3 (G protein subunit alpha i3): Auriculocondylar syndrome (ORPHA:137888, very frequent)
